# ABarpapapa

Organism: Caenorhabditis elegans
Source: WormBase anatomy annotations

embryonic cell

Genes expressed here (3):
- egl-18 (Putative transcription factor egl-18): WBPaper00004833
- elt-6 (Transcription factor elt-6): WBPaper00004833
- hcp-3 (Histone H3-like centromeric protein hcp-3): uncertain, WBPaper00005281

Genes expressed here: WBPaper00040986 (9):
- cdc-5L (Cell division cycle 5-like protein)
- lin-26 (Transcription factor lin-26)
- mnm-2 (Zinc finger protein mnm-2)
- myrf-2 (Myelin regulatory factor homolog 2, N-terminal)
- nhr-171 (Nuclear receptor domain-containing protein)
- nhr-25 (Nuclear hormone receptor family member nhr-25)
- nhr-49 (NR LBD domain-containing protein;Nuclear hormone receptor family member nhr-49)
- rbm-26 (C3H1-type domain-containing protein;RRM domain-containing protein)
- saeg-2 (Suppressor of activated egl-4 protein 2)

Identifier: WBbt:0006545
Parent terms: is a embryonic cell
